Organism: Homo sapiens
Source: Harmonizome dataset CTD Gene-Chemical Interactions
Set type: chemical
Association: gene-chemical associations by manual literature curation
Measurement: association by literature curation

Genes (29):
- HRAS (HRas proto-oncogene, GTPase)
- LEP (leptin)
- RAC1 (Rac family small GTPase 1)
- STAT1 (signal transducer and activator of transcription 1)
- IL6 (interleukin 6)
- RETN (resistin)
- NOS2 (nitric oxide synthase 2)
- RHOA (ras homolog family member A)
- ICAM1 (intercellular adhesion molecule 1)
- MAPK1 (mitogen-activated protein kinase 1)
- FBXO32 (F-box protein 32)
- PLAT (plasminogen activator, tissue type)
- TNFSF10 (TNF superfamily member 10)
- CD40 (CD40 molecule)
- GGPS1 (geranylgeranyl diphosphate synthase 1)
- NFKBIA (NFKB inhibitor alpha)
- SELE (selectin E)
- CASP3 (caspase 3)
- PARP1 (poly(ADP-ribose) polymerase 1)
- TNF (tumor necrosis factor)
- BIRC5 (baculoviral IAP repeat containing 5)
- MMP9 (matrix metallopeptidase 9)
- IL12B (interleukin 12B)
- HMGCR (3-hydroxy-3-methylglutaryl-CoA reductase)
- MAPK3 (mitogen-activated protein kinase 3)
- NR1H3 (nuclear receptor subfamily 1 group H member 3)
- CDKN1A (cyclin dependent kinase inhibitor 1A)
- IL1B (interleukin 1 beta)
- MMP1 (matrix metallopeptidase 1)

Gene set: geranylgeranyl pyrophosphate
Link: http://ctdbase.org/detail.go?type=chem&acc=C002963
